Organism: Mus musculus
Source: MSigDB 2026.2.Mm, Mammalian Phenotype Ontology

Members (13):
- Aldh1a2 (aldehyde dehydrogenase family 1, subfamily A2)
- Arpc5 (actin related protein 2/3 complex, subunit 5)
- Csk (c-src tyrosine kinase)
- Grhl2 (grainyhead like transcription factor 2)
- Mgat1 (mannoside acetylglucosaminyltransferase 1)
- Msgn1 (mesogenin 1)
- Nr6a1 (nuclear receptor subfamily 6, group A, member 1)
- Plxnb2 (plexin B2)
- Rab23 (RAB23, member RAS oncogene family)
- Sp8 (trans-acting transcription factor 8)
- T (brachyury, T-box transcription factor T)
- Tmem132a (transmembrane protein 132A)
- Tulp3 (TUB like protein 3)

Gene set: MP_ABNORMAL_CAUDAL_NEUROPORE_MORPHOLOGY
any structural anomaly of the temporary opening at the extreme caudal end of the neural tube in early embryos; the posterior neuropore appears before the process of neural tube closure is complete
Exact source: MP:0012544
